# Bundibugyo ebolavirus membrane-associated protein (gene: VP24)

Organism: Homo sapiens
Source: Enrichr library Virus-Host PPI P-HIPSTer 2020
Set type: human proteins that interact, or are predicted to interact, with a virus or viral protein
Resource: http://phipster.org/

Genes (12):
GRB2, SFN, SRC, STAT1, STAT3, VCAM1, YWHAB, YWHAE, YWHAG, YWHAH, YWHAQ, YWHAZ
